Organism: Mus musculus
Source: Gene Ontology annotations
Aspect: molecular function
Evidence codes: IEA electronic annotation

Genes annotated directly (2):
- Hmgcl (3-hydroxy-3-methylglutaryl-Coenzyme A lyase): enables, IEA
- Hmgcll1 (3-hydroxymethyl-3-methylglutaryl-Coenzyme A lyase-like 1): enables, IEA

Further genes annotated to more specific terms (4):
Clybl Hoga1 Npl Tyw1

GO term: oxo-acid-lyase activity
Catalysis of the cleavage of a C-C bond by other means than by hydrolysis or oxidation, of a 3-hydroxy acid.
Identifier: GO:0016833
Synonyms: oxo-acid lyase activity; oxoacid lyase activity
Parent terms: is a carbon-carbon lyase activity
Child terms with annotated genes: hydroxymethylglutaryl-CoA lyase activity (2); (R,S)-4-hydroxy-2-oxoglutarate aldolase activity (1); N-acetylneuraminate lyase activity (1); (S)-citramalyl-CoA lyase activity (1); tRNA-4-demethylwyosine synthase activity (1); (4S)-4-hydroxy-2-oxoglutarate aldolase activity (1)
